PFOCR Pathway Figure Associations 2024
Organism: Homo sapiens
Source: Harmonizome
Sets of genes/proteins extracted from pathway figures in research publications using optical character recognition, updated for 2024

PMC11203986__F6: ASF1A, HDAC1, HIRA, PCNA
  CAF-1-associated pathway (Pathway Figure Optical Character Recognition, )
PMC10742465__F7: FBXL5, FES, KEAP1
  The proposed cardioprotective mechanism of hydrogen after CIH exposure (Pathway Figure Optical Character Recognition, )
PMC10520882__F7: CAMKK1, CAMKK2, MTOR
  Biased M3 mAChR ligand PD 102807 mediates qualitatively distinct signaling to regulate airway smooth muscle phenotype (Pathway Figure Optical Character Recognition, )
PMC2632675__F3: DAO, H1-1, MBP, TEN1
  Cell cycle pathways in S (Pathway Figure Optical Character Recognition, )
PMC2649571__F7: APC, CTNNB1, POP1
  Beta-Catenin-Dependent Wnt Pathway Mediates Anteroposterior Axon Guidance in Motor Neurons (Pathway Figure Optical Character Recognition, )
PMC1464269__F1: ADO, CIT, MAL, TG
  Regulation of lactate production at the onset of ischaemia is independent of mitochondrial NADH/NAD+: insights from in silico studies (Pathway Figure Optical Character Recognition, )
PMC11310285__F1: HIF1A, TF, VHL
  Hypoxia signaling pathway (Pathway Figure Optical Character Recognition, )
PMC10746942__F1: CARF, EZH2, FOXA2
  SAMMSON via different mechanisms exerts its oncogenic roles in melanoma (Pathway Figure Optical Character Recognition, )
PMC11040350__F1: ARG1, IL19, STAT3, TNF
  Platelet Membrane Nanocarriers Cascade Targeting Delivery System to Improve Myocardial Remodeling Post Myocardial Ischemia–Reperfusion Injury (Pathway Figure Optical Character Recognition, )
PMC11117599__F2: NLRP3, NOX4, SMAD2, SMAD3, SMAD4
  Anti-fibrosis mechanisms of CO (Pathway Figure Optical Character Recognition, )
PMC1682009__F1: EIF4E, MTOR, PDK1, RHEB, TSC1, TSC2
  Activation of the Akt pathway through binding of a ligand to a receptor, tyrosine kinase (Pathway Figure Optical Character Recognition, )
PMC10920911__F3: G6PD, LDHA, STAT3, TXNIP
  Glucose metabolic reprogramming on CRC (Pathway Figure Optical Character Recognition, )
PMC2518081__F3: AVP, CFTR, PC
  The pathways involved in polycystic kidney disease (Pathway Figure Optical Character Recognition, )
PMC10367567__F1: APC, BAD, CTNNB1, CXCL12, CXCR4
  CXCL12-CXCR4/CXCR7 signaling pathway (Pathway Figure Optical Character Recognition, )
PMC10380946__F2: APAF1, BAD, BAX, FADD, FAS, H2AX
  Involvement of Polyunsaturated Fatty Acids in Apoptosis Mechanisms and Their Implications in Cancer (Pathway Figure Optical Character Recognition, )
PMC2212135__F6: IGF1R, IGF2, IGF2R, PRLR, UCP1
  Prolactin Receptor Signaling Is Essential for Perinatal Brown Adipocyte Function: A Role for Insulin-like Growth Factor-2 (Pathway Figure Optical Character Recognition, )
PMC3238080__F2: BDNF, EEF2, NACA
  Regulation of intracellular signaling by antiepileptics and modulators of glutamate, acetylcholine, and melatonin systems (Pathway Figure Optical Character Recognition, )
PMC11240502__F1: AHR, MT-CO2, EGFR
  Effects of UVA and UVB radiation on skin tryptophan lead to pro-inflammatory pathways (Pathway Figure Optical Character Recognition, )
PMC2176131__F7: EGF, EGFR, SMAD2, SMAD3, SMAD7, TGFB3
  Collagen I Promotes Epithelial-to-Mesenchymal Transition in Lung Cancer Cells via Transforming Growth Factor-B Signaling (Pathway Figure Optical Character Recognition, )
PMC2174972__F7: LTB, TRADD, TRAF6
  The Viral Oncoprotein LMP1 Exploits TRADD for Signaling by Masking Its Apoptotic Activity (Pathway Figure Optical Character Recognition, )
PMC1572165__F3: BAD, BAX, CDH5, CTNNB1, IFNG
  Schematic drawing that shows the importance of cell-to-cell and cell-to-matrix-interactions in endothelial cell survival (Pathway Figure Optical Character Recognition, )
PMC10745821__F9: ACOX1, FASN, FOXO1
  Proposed model of the signaling pathway induced by the CSHE treatment (Pathway Figure Optical Character Recognition, )
PMC2990476__F3: PIK3IP1, SLC12A7, THEM4
  Functional network identified by genes in the single nucleotide polymorphism (SNP) component using independent component analysis (Pathway Figure Optical Character Recognition, )
PMC2774072__F7: MTOR, OGA, OGT, PTEN
  Proposed consequences of impaired insulin signaling in AD brain and in the STZ-injected rat brain (Pathway Figure Optical Character Recognition, )
PMC11063913__F2: AMH, CDC42, RHO, SF1, SOX9, WT1
  Regulatory mechanisms of WT1 in sex differentiation (Pathway Figure Optical Character Recognition, )
PMC2453100__F7: BAD, CCND1, GSK3B, MTOR
  The activated PI3K-AKT pathway and its downstream effectors that contribute to the tumorigenesis of TSHomas in TRBPV/PV mice (Pathway Figure Optical Character Recognition, )
PMC10490091__F7: MYD88, SRC, SYK, TLR4
  Anti-Inflammatory Effect of Meriania hexamera Sprague by Targeting Syk Kinase in NFKB Signaling (Pathway Figure Optical Character Recognition, )
PMC11077374__F5: CTNNB1, FOXM1
  FOXM1 in regulating Wnt/Beta-catenin signaling pathway and autophagy in pancreatic cancer (Pathway Figure Optical Character Recognition, )
PMC1507568__F3: CTNNB1, E2F1, MYC
  The p53 response is triggered by many different stresses involving both DNA-damaging and non-DNA-damaging agents (Pathway Figure Optical Character Recognition, )
PMC10376673__F1: CGAS, GSDMD, NLRP3
  Breaking Bad: Inflammasome Activation by Respiratory Viruses (Pathway Figure Optical Character Recognition, )
